Gene list: ion channel regulator activity
Species: Homo sapiens
Database: Harmonizome dataset GO Molecular Function Annotations 2025
Link: http://amigo.geneontology.org/amigo/term/GO:0099106
Set type: molecular function
Association: gene-molecular function associations from curated gene annotations
Measurement: association by literature curation

Genes (120):
ABCC9, ADRB2, AGXT, AKAP9, AMIGO1, ANKRD36C, ARPP19, ATP2B4, BSND, CABP1, CABP2, CABP4, CABP5, CACNB1, CACNB3, CACNG1, CACNG4, CACNG6, CACNG7, CACNG8, CAV3, CFTR, CHORDC1, CHRFAM7A, CLCN2,
DLG1, DPP10, DPP6, DRD2, DRD4, ENSA, FGF11, FGF12, FGF13, FGF14, FKBP1A, FKBP1B, FLNA, FXYD1, FXYD2, FXYD3, FXYD4, FXYD5, FXYD6-FXYD2, FXYD7, GLRX, GMNN, GPD1L, GPLD1, KCNAB1,
KCNAB2, KCNAB3, KCNB1, KCNB2, KCNE1, KCNE2, KCNE3, KCNE4, KCNE5, KCNF1, KCNG1, KCNG2, KCNG3, KCNG4, KCNIP1, KCNIP2, KCNIP3, KCNIP4, KCNMB1, KCNMB3, KCNMB4, KCNS1, KCNS2, KCNS3, KCNV1,
KCNV2, LAMP1, LAMP2, LRRC26, MICU1, MICU2, MICU3, NANOS1, NEDD4L, NHERF1, NHERF4, NPY, NPY2R, NRXN1, NRXN2, PDE4B, PDE4D, PKP2, PRKG1, PTPN3, RACK1, RANGRF, RASA3, REM1, REM2,
RRAD, SCN1B, SCN2B, SCN3B, SCN4B, SGK1, SGK3, SLC5A3, SNTA1, SRI, STIM1, STIM2, STIMATE, SUMO1, TMC7, TMEM168, TMPRSS3, WNK4, YWHAE, YWHAH
